H3K4me3_Breast vHMEC (part 2 of 2)
Homo sapiens, Harmonizome dataset Roadmap Epigenomics Histone Modification Site Profiles

Set type: histone modification site profile
Association: gene-histone modification site profile associations by modification of histone near gene in cell or tissue
Measurement: histone DNA-binding by ChIP-seq

Genes, continued:
TATDN1, NSUN5P2, ZNF433, ERI1, SLC26A2, DRAM1, FBXO48, PLK4, HROB, BASP1, EFNB3, CXCL1, SDK1, LRRK2, DIPK1A, PEX26, CXCL8, ZDHHC24, VDAC3, MRPL45P2, FIG4, DAGLA, RNF25, LRFN3, H2BC26,
NDUFS1, ZNF74, POLA2, AP3M2, ADAMTS19, ADAMTSL5, ERICH1, RCHY1, ATOSB, GPR75-ASB3, TUBA1B, C5orf52, MAGOHB, FSAF1, AKAP1, KRCC1, ZNF461, CTU1, PTAR1, MAP3K8, PIMREG, UEVLD, DPH3, CINP, PSMD5,
OGFOD3, ZNF615, LSM3, MARCHF5, MRPL47, NDUFAF2, NAT14, GNAO1, LCMT2, HPDL, TTC23, PTRH2, TMSB15A, NMI, HIRA, CACHD1, DMAC2, ACAD8, HSPE1, SGSH, SNORD49A, DROSHA, MAGI1, MZT2A, LOC389247,
AACS, POU3F2, TRMT5, AMMECR1L, POPDC1, SAP30L, CYP2U1, TMEM86A, SLC38A10, GNA15, APOO, NKX3-2, CCDC7, ACOT13, ZNF112, TRIM58, ZNF721, SNORA3A, SMAD6, SLC27A2, FBXO10, COL18A1, RO60, ERBB2, TDRKH,
APOC1, SSBP2, UBXN8, TMEM38B, ZNF664, YTHDF3, PSMG1, OSGEP, MIR3153, ZNF189, EGLN2, SERINC5, RAVER1, ARHGAP44, GOLGA3, SAMD4A, TGFBR1, ZNF221, LINC00235, DNAH12, ZDHHC23, CCDC14, GUSBP2, GUCD1, TSACC,
PES1, ARL2BP, RMRP, FAM50B, UGDH, DPY19L2, LOC339803, H2AC20, CYC1, ZNF347, RSAD1, ADRA1D, RPL23AP53, CSTB, BRWD1, TMX2-CTNND1, FAM78B, AP1B1, AAR2, CASTOR3P, GHDC, SH3TC2, C15orf40, SPIN1, A4GALT,
RRM2, PWWP2B, MYL6B, DNAAF11, NACAD, NHSL1, TSR2, ANAPC16, ITGA1, HES6, KPNA5, SLC26A11, SLF1, TOP6BL, TMEM120B, NT5DC1, NUDT9, PHF6, PMS2P2, ZNF497, FBXO41, CEP135, TFB2M, RNF213, ARHGAP24,
ZC3H7A, TMEM116, ZNF165, GARIN5A, SDE2, RARA, MIR425, OFD1, UBE2V2, TNFAIP8, SEPSECS, RAB3B, ZNF554, ZNF8, ADAT3, ZNF764, EYA1, SMYD4, TEDC2, GFOD2, HACD2, MRPS33, GIN1, MLLT1, YWHAH-AS1,
HSPA14, LOC642852, CCDC40, GABARAPL2, ATP5ME, M6PR, OSGEPL1, LRRCC1, DCTN6, PCMTD1, ARMC3, ACTR1B, CYRIA, MIR762, ZNF256, DRAM2, CETN3, LOC728024, UBL5, SKA3, CEP250, ELAVL1, VCF1, NELFB, DBP,
NT5C, LIPT1, MIR760, BLOC1S5, GSTM1, THOC5, BBS2, TSC2, SPRYD3, LRRIQ1, MRPL57, COPS7A, RPS21, MINAR1, MAP3K10, USP30, SUCLA2, ARPC3, PRTG, ZDHHC4, GALK2, TIMM9, TCAF2, NOXA1, MRPL39,
DLG4, ZNF793, CCDC184, CDK5R2, TLCD2, PUS3, RARRES1, SLC10A7, NCK1, ZPR1, DHODH, BLOC1S6, PPP1R37, MRPL2, SKIC3, STMP1, TSG101, CCPG1, PCDHB1, GTF3C1, ZNF398, CHST13, ZNF76, CAPRIN2, TENT5D,
B3GNT4, THEM4, WNT5A, EDEM3, SLC44A3, RARG, RELB, MRPS11, AP4B1, SBDSP1, DOCK11, SAXO2, TGS1, AGGF1, UBXN1, OGDHL, YBEY, ICA1, SNW1, RND1, IST1, HSPA2, CEP170B, FAM13C, INGX,
LHX4, PISD, FRAT1, NXF1, RPUSD1, EZH2, ARHGEF11, CNRIP1, FTO, KRTCAP2, PSAT1, AASDHPPT, NUDT16L1, LARS1, DNAAF1, PC, CIPC, SLC38A11, GPATCH2, ZBED3, IFT54, TMCC1, BRD9, VAMP2, SNORA13,
MGAT5B, CYB5R1, POLR2D, MSRB2, ACOT12, MIR484, TMEM256-PLSCR3, SQOR, MNX1, FBXL13, VPS45, ASAP3, DPY19L2P2, TMEM169, PLCB1, PCSK4, ROMO1, FRAS1, MIPOL1, WDR53, DEPDC7, MGAT4A, NDUFB9, MRPS31, CUEDC2,
ZNF382, TRIM45, CCDC163, PRDM10-DT, ST3GAL1, MAPK11, NUP85, ECSIT, SNX30, SPAG16, HIGD2B, CPAP, CEPT1, SETDB2, SLC15A4, YIPF6, ALG2, EEF1D, TXLNG, ADGRF3, SANBR, ZNHIT1, SENP1, ST8SIA6, GNMT,
PINX1, NDUFV3, QNG1, GAR1, TTLL6, ACVR1, KCTD18, IWS1, PPP2R5C, DNAJC17, SMIM15, ZNF701, LOC643733, NUF2, DSCC1, PGGHG, SDHD, ERBB4, C2CD4C, FAM162A, FPGT-TNNI3K, PRSS35, LAMA3, ECE1, NSUN2,
FBN2, SCCPDH, LNPEP, TPGS2, PEX10, ZNF786, NEURL2, RAPH1, SPMIP4, DTX3L, SPATA33, ZNF70, RBFA, MRPS18A, RAET1K, HYI, RHOQ, HDAC4, ORAI2, ATG4B, NUP50, CEP44, PLD3, ST20-MTHFS, ATXN7L1,
IL1RAPL2, PTCD3, OSBPL3, TMED3, ELAC1, RPS6KC1, CIRBP-AS1, SLC8B1, CXADR, FBXO46, MALT1, MIR3936HG, CHST4, ISY1, FARS2, KATNB1, KAT6B, ORMDL3, ISCA1, AUTS2, GOLGA2, PYCR1, CAMK1, RNF166, STX11,
OTUB2, CSTPP1, SURF2, NPC2, IFT70A, ZNF613, RFX7, MBTPS1, CREBBP, AGPAT3, NPR3, KCNJ11, HIP1, GMPPB, SORD, TUBGCP3, PARPBP, PEX5L, S100A16, ZNF385B, USP46, DNER, TTBK2, SLC30A6, CUL3,
TEFM, CTTNBP2, ANKRD33B, ZXDC, MSL1, TOP3A, OLMALINC, CCDC34, TSLIG1, ZNF133, MIR4520-2, TP53INP2, MPZL2, ANKRD20A8P, USP2, KLF15, ACAN, VPS50, PSIP1, MBTD1, LINC00471, LOC100130950, TMEM59, POLR1A, RAB2B,
NUP107, NUDT17, COPG1, ZNF214, CNP, NEURL4, CPNE8, TTC8, ZNF33B, BMP8A, LOC285074, WDR62, ZMAT5, SLC35E2A, RNF125, NDUFA9, MRPL45, FAR1, RANGRF, PAK3, POLM, GLRX3, KIF11, MED8, XRCC1,
NUDT8, POU2AF3, ZMIZ2, TBCE, SLC10A3, GFM2, CCN3, CSNK2A1, TAF12, DNASE1L1, ABCD2, MARCHF4, UBE2E2, TRMO, INSYN2A, FZD5, SUGP2, KIAA0319, TPCN2, ULBP3, TRPC4, GMDS, FBXO21, JADE2, ADAMTS3,
ZNF514, SEPHS1, CD46, ARHGAP5, KDELR3, LRP12, SDR16C5, CIB2, ZNF100, PITHD1, ESRRA, CNOT11, THAP10, AIFM2, PODXL, VPS39, NTPCR, OBI1, STOX2, OXNAD1, CNTNAP3, MYO5C, ATPAF2, XRRA1, CRACDL,
HNRNPA2B1, VPS16, SCNM1, SLC4A8, SH2B1, CHRNB4, EFCAB6, NAT10, DIDO1, FMO4, BORCS8-MEF2B, SNX14, STK36, SMC3, THOC3, WDR17, THYN1, NRGN, GLMP, ST3GAL4, HSPA12A, FRMPD1, AFG2A, SCAMP5, CPNE5,
FSTL5, ZDHHC1, ZNF415, ADIPOR2, GDPD5, NDUFB1, GTPBP3, FBF1, MAIP1, PCOTH, MAEA, C1orf122, EHHADH, DGCR6, CCNI2, RPL10, GALE, RBM12B-AS1, N4BP2L1, DBX2, KLHL2, ACACA, SMAD9, SMO, ZNF502,
ATF1, SYK, TTPA, AIF1L, ZSCAN31, COMMD10, C5orf46, GEMIN4, CFAP119, METTL27, USP20, SSBP4, MLLT3, DENND5B, EGFEM1P, GTF2H5, AK1, FBXW2, ARL16, TMX2, C1orf174, SLC46A3, CCDC97, CAMSAP3, ZNF879,
C5orf63, SPATA13, ARHGEF10L, RCAN1, CABCOCO1, STRN, CENATAC, ALDOC, ARPIN-AP3S2, ZNF483, AFMID, PPIE, CDIPT, ZMYM1, DGAT1, ZNF414, TNS2, SDR39U1, MIR155HG, APEX2, TFB1M, DESI1, DNAJC30, LXN, ARHGAP11A,
TIMM10, TMEM79, CABP1, DMAC1, CHMP4C, B4GALNT3, CANT1, ANKRD27, RNF144A, PPIL6, KREMEN2, IL17RC, ABCG4, SLC9A9, TMEM128, RETSAT, SEMA4B, MTREX, SMPD2, MATN3, NICN1, DHX8, SCRN3, AP3B2, GOLPH3L,
STAT2, C1orf210, LOC100379224, RRP9, DNAJC28, SERGEF, SARM1, TSPAN12, HECTD1, PRKCZ, ZFYVE1, SEPTIN7P9, RCCD1, ZNF846, B3GALNT2, EXOSC7, ZBTB48, SNX5, PPP1R3D, FAM131C, ORC4, ZNF182, DOCK3, AFDN-DT, GGCX,
APH1B, VSNL1, GPR75, SNX4, RCAN2, VWA3B, PRKDC, CD320, TMEM170B, CLSTN3, KLHDC3, TMEM237, SNRNP25, ITGB1BP1, ODAD3, KAT8, ARSA, FAM47E, IFT20, TBC1D17, CHMP1A, PPAT, DMAC2L, RGS2, KAT5,
PHF10, AKAP5, POLR3E, SLC30A9, RELA, PIK3CD, SNORA80B, STX18, ST3GAL6, GPATCH4, PDE6D, OXLD1, RAPGEF6, ZFP41, ZDHHC16, REEP2, MDP1, HECW2, ZNF774, LENG8, PSMD4, TDG, ESX1, DEF6, LEPR,
SETDB1, SLC38A7, SRCIN1, LOC100134368, CCNE1, ART5, SYS1-DBNDD2, STON1, CRIPT, TRIM4, TBC1D1, ROPN1L, TLCD4-RWDD3, CSNK2A2, GPAM, LOC728392, CHERP, TATDN3, NUP188, GAREM2, THNSL1, SNORD12B, TUG1, MOAP1, ATG9A,
CENPK, AMDHD1, INTS9, FOXO4, ANKRD49, CHST1, MSTO2P, EPB41L5, VAMP7, C1orf115, SMUG1, DFFB, CR1L, B3GALT2, METAP1, MED26, CHST15, MRPL38, ADAM22, HIPK1, SUPV3L1, NBAS, UFSP1, LOC220729, CA13,
PDLIM3, STEAP2, ZNF222, SUPT20H, FLJ36777, TP53INP1, BMF, IFITM2, ERC1, FANCB, SLC27A1, TMEM35B, TRIM46, PIK3R2, AGTPBP1, TMEM256, APEH, TIRAP, ZNF300, MBOAT2, CNEP1R1, EEF1DP3, SHARPIN, CCZ1B, SLC25A25,
COX5A, CELSR3, RNF180, PLEKHA3, CDC42EP5, ZNF81, ZNF529, ZFP30, RNLS, KLHL32, SOS2, BICD2, MMP17, GIPC2, ARL3, C11orf71, TMEM126B, SETD5, TECPR1, ANAPC13, TMEM186, EEF2KMT, CDK5R1, LOC100506368, SSR4,
DBNL, CFAP90, ASF1B, ACIN1, DCAF6, FGGY, VPS35, MIR2277, SLC25A5-AS1, SLC17A5, CUTC, ABCB10, LPAR3, MIR3655, CMPK2, JCAD, PAG1, DRG2, ZNF114, FCF1, ZNF346, SLC25A12, AIP, IDH2, SLC27A6,
MAP6, DKK2, ATXN7L2, HYKK, XXYLT1, ATP5PB, USP43, LCLAT1, ZNF35, E2F2, MCM3, NHP2, DUSP2, ZDHHC6, SORT1, LOC389765, SIRT6, CSRNP3, SLCO4C1, FH, NDUFA11, STX2, NUP93, MIR1181, CIBAR1-DT,
TRAF1, FTCDNL1, AQP11, DUSP1, ATP1B3, IL12A, FAM222A, CREB1, SPATA2, FAM27C, GREM2, SLC38A6, PCDHGA3, PRPF4, INTS5, NMNAT1, CLCN7, SMC6, ARL2-SNX15, RNU11, MAP2K6, OTULIN, ARHGAP22, PATJ, KCMF1,
CYTH1, CDH11, RASD1, LYPD6B, DPY30, DTWD1, ZNF566, TMUB2, GHR, CCDC15, GRAMD1C, FARSB, RPL26L1, MON1B, DRC5, SLC39A6, RNF187, PEF1, FGF13, PIGN, CD55, TRIM52, RWDD4, UTP14A, RNF32-DT,
RTRAF, GPATCH3, SYTL2, CCDC68, LRP10, SPIN2B, MAPKAPK5, KCNJ2, DNAJC19, CFAP206, NPTXR, SPIN3, PCED1A, PGBD1, NLN, NXPH4, GPR161, FAM124A, DHTKD1, MIR3124, HSPA6, PLCL1, MAPK9, TMEM45A, ACOX1,
GLRX, MRPL19, GDAP1, SPAG4, MBNL3, PTCHD4, R3HDM4, TSKU, SPPL2B, CIBAR1, MTHFS, BATF2, NTN1, POPDC3, EMBP1, DNTTIP2, RAB3A, ZNF37BP, PEX11A, COMMD9, MIR4651, MCEE, NENF, TMEM14B, VPS41,
OXSR1, TCHP, MYPOP, PECR, SHCBP1, MELTF, SSH2, GTF3C5, CEMIP, PIK3IP1, PCDHGA7, RILPL2, PRKAA2, RAB28, BRMS1L, HACD3, UGGT1, UVSSA, THAP4, AOX1, MMP11, DDX42, JRK, HUNK, NPRL3,
SLC66A1LP, PSEN2, SMG8, KCTD6, RNF39, TBC1D22A, TNKS, PPP1R3F, ATAD2B, TSC22D1, MSANTD4, TACO1, AARSD1, KPTN, SURF1, FBXL18, ERLEC1, HLCS, STAU2, RAPGEFL1, ICE1, NMB, SCRIB, FAM86C2P, MAK16,
NARS2, PNMA2, PDCL3, SLC35E2B, DGCR5, TRABD, DTNB, HBP1, MGC2889, LINC00526, TWNK, COG1, CFI, ARMC5, UFC1, ALG12, EIF3K, RRAGB, CCDC69, ZNF143, TARS1, PAM, TMEM126A, CS, NEK9,
MSH2, GTF2H2C_2, ZNF343, DORIP1, LRRK1, TTC21B, ESD, ANKMY2, AFTPH, GCC2, PMM2, ANKRD29, PPM1E, ORC2, OGFOD1, CYYR1, DDX60L, GPKOW, ZNF525, RTN4RL1, CKAP5, MARCHF2, TRNAU1AP, ACAT2, PCDHA13,
GALNT12, USP49, DPH6, ADCK2, CCZ1, SEMA6C, FIGNL1, WDR83OS, CCDC150, ACAD9, MTOR, PLAC8, POLE3, ANKHD1, CENPL, ADRA1B, ESF1, PLAG1, IFI27L1, ZSWIM6, TSPAN33, LOC100270746, FRMD3, SNORD45A, CMTM4,
TSLIG3A, MSL3B, TRIM62, LRGUK, SNAP29, DPP7, MED25, NIF3L1, RCOR2, SMG7-AS1, DPYSL2, SNORA24, CFAP263, SFTA1P, IFNAR1, MEGF10, ACAD10, PUDP, LOC728613, NDUFB3, KBTBD3, PDE4DIP, SRCAP, ZNF616, RUNDC1,
TMED9, CMPK1, DISP3, CLP1, C18orf54, TBC1D32, H2AC16, SKA1, DEDD, RPIA, LOC441242, OS9, WASHC2A, GNAQ, LMCD1, NXPH2, RAD54L, SPAG5, CARD8-AS1, ATAD3A, HPSE, MIR3184, ALDOA, C1orf53, AKR1E2,
RPL39L, INO80, ZNF584, TEX9, SLC38A9, NDUFAF5, POLD2, MROH8, AREL1, LOC150776, CBX8, ATP2C2, METTL3, MLYCD, DCAF16, ZNF667, RXFP3, XTBD1, METTL21A, FREM2, RNF135, CEP57, CFAP221, ERCC6L, ALDH1L1,
USP5, RASA2, MISO1, PTPN2, ZSCAN2, LINC00574, RAB29, ZNF79, DIP2A, ATP11A, C1orf52, ZNF576, TRAPPC2B, GNAL, SURF4, PDCD1LG2, PYCR2, WWC2, SFT2D1, RTN4IP1, OPA3, BAD, PHTF2, TRIM44, ZNF473,
SLC25A19, TRERF1, MIR4482, NHERF2, DRD2, FANCA, CHAMP1, FAHD1, DTYMK, CASP14, TMEM60, CYP24A1, DAGLB, DIS3L2, PLA2G4C, CPEB3, ZHX2, TSPYL5, FBXO22, ZNF528, GRHL1, PIR, C2CD3, ARL6, CDC26,
RUSC1-AS1, FLI1, MAP3K3, C12orf60, PPID, RPL7A, YIPF2, CXCL16, NPHP1, ALDH1A2, TLCD3A, IGFBPL1, ADRA2A, SH3BP5L, CNTROB, USP3, SNX19, NGLY1, BBS10, LINC01546, RNMT, PRR29, ZNF10, LYSMD1, GPRIN1,
DENND6B, ZNF260, CUL9, TMEM209, UCHL5, HSDL2, DDX59, CAMK2G, C21orf91, RALGPS1, CMC4, ABAT, CFAP73, PRRX1, ADPRH, ERO1B, ZNF829, OAZ3, CTU2, ST6GALNAC3, ZNF141, CPLANE1, LYRM4, SDHAP2, FAM86EP,
CDIN1, LHPP, SLC2A6, CCDC59, POLR2I, TOX4, SNORD59A, TIMM8B, DPP3, IPO13, HES4, QSER1, DNAJC10, BYSL, LINC02716, ZNF600, SPCS2, RSL1D1, DAPK3, SLC52A1, SLC39A3, WDR90, ZNF597, SNORD46, ACTR3B,
LOC728819, PLA2R1, CHCHD7, LIPT2, ELAPOR2, MTX3, WDR20, TRIP13, KIAA1958, EDEM2, GMCL1, AVEN, MIR4792, ELOVL7, GAN, NDUFB5, PXK, SLC25A14, MITD1, DDOST, HSF1, LOC283922, TGFB1I1, MIGA1, SCARA3,
HS3ST2, VAX2, SLC66A2, RBPMS2, RTN1, CFAP410, BCKDHA, ZNF285, HPS5, TTLL13, NBR1, FRZB, PTGR2, ASB16-AS1, DNAH6, ACY3, TMEM53, SPATA6, POLR2L, PCDHB14, ZNF215, MYO6, TRAPPC1, ORC6, IDH3B,
POFUT2, KCTD17, NFYA, USP10, HYCC2, ADAMTS5, LRRC47, TMT1A, GNG11, ZCCHC9, SLC35D2, SUOX, IGSF9, LOC155060, VPS33A, MXD3, TSPAN15, ZNF687, DAB2, FN3K, WDFY3-AS2, ATP23, FBXO47, TNFSF10, RGS9,
C14orf119, MCTP1, AHI1, FAM66D, ZNF460, ZNF32, PRRG2, NDUFS3, CCDC28B, TMCO4, SELENOK, MRPS2, GMPR2, GLMN, PRPF38A, DEMA1, ZNG1E, RUNDC3B, DERL2, ISY1-RAB43, PSMB1, C1RL, MAP3K13, ARFRP1, LOC644656,
TMEM8B, RAVER2, PAN3, MIR30A, NDUFA2, LRRC14, COX11, SYCE3, PNISR, TMEM243, CWF19L1, RAB26, MTCH2, COBLL1, APLF, SLC41A1, GGTA1P, BMPER, WSB2, PLEKHO2, ANKRD26, ZNF622, GLYCTK, ANKRD34A, LOC81691,
EFL1, SDHAF2, CYCS, NMU, SCMH1, MCMDC2, REPIN1, AQR, KMT5B, DHRS12, ERCC6L2, PTRHD1, ZNF562, EDF1, TMEM61, MAFG-AS1, SNHG10, CCDC82, MYO9B, DLL4, LOC100133315, KMT5A, ALG6, PRR7, MEAF6,
RNU6ATAC, PMEL, C11orf96, CIT, TIMM44, ENHO, SNORA50C, MFAP3, NDUFA12, METTL25, SH3GL2, SNAI3, RAD9A, KIAA0825, ZNF233, CCDC136, SNX22, UTP4, CADM4, TXNDC16, DMXL1, C9orf43, SERF2, COQ5, PDCD2,
AMZ2P1, LETM1, WASF3, MAPDA, DNAJB9, MDFI, WNK3, COQ6, LOC100130093, TMEM266, B4GALNT1, FAM131B, SFXN4, PPIEL, HEBP1, CLDN1, HP1BP3, CLYBL, CHMP1B, IRAG1-AS1, SLC2A12, FAM149A, SLC35B1, KRIT1, DISC1,
TSPAN13, ERICH6, POT1, FHOD1, CHST8, L3MBTL4, IDH3G, MEAK7, ADSL, EDA, LIPA, CORO2B, WBP1, LENG1, KIAA1586, NR2C2, GSTO2, GOLT1B, PPIL3, LTAP1, NIPAL1, TOMM20L, SNX17, MCM5, RBBP7,
BRAF, LLPH, PLSCR4, BTF3L4, TSHR, ENDOG, HECTD3, SLC25A16, KRABD4, MAX, ERCC4, SACS, ZSWIM1, TOMM40, MLNR, SNRNP200, SUPT3H, PSMD3, SLC35G1, WDR19, LOC646762, ARHGEF18, KLHDC4, FAM184B, CEP72,
NUP88, RING1, CALR3, FUT2BP, TPST2, ZZEF1, NELFA, TMEM255B, P4HTM, ALG8, NPHP4, ASB13, STAMBPL1, CTHRC1, ZNF578, FAAH, PHF13, PXMP2, ZNF664-RFLNA, TSTD2, SCAND3, MYLK-AS1, RASSF3, SIGIRR, TTC38,
C12orf56, TENT5C, FIGN, CALCOCO2, OLFML2A, GAB1, ERP29, PAN3-AS1, B3GALT4, CEP76, SGTB, CMC2, DCDC1, RHPN1-AS1, GYS1, CFAP77, RWDD2A, HEMK1, H2BC5, ZNF23, CHMP5, ANXA6, CHKB, SNORA7A, CMC1,
BLOC1S3, ADGRL1, MRPS17, ANAPC15, DCAF17, MIR423, UQCC2, ZDHHC2, EIF2S3, CHAC1, CCDC191, IRS4, ATP5PO, MRPL54, PARG, TMTC2, HPGD, EXOC3, LRCH1, LIG4, KDF1, CCDC38, MEGF8, ANPEP, RNF181,
TEC, N4BP2, ZFP14, POLI, LHFPL6, GATD1, RITA1, LOC100507346, LDOC1, IFI44L, USP36, SPG21, NEBL, P3H4, SRP72, UBE4A, KIF14, TANGO2, ZSWIM2, WASF1, SHPK, GABRA2, BORA, PCSK7, URB1,
GJA3, MCCC2, HDAC1, FUCA1, LOC100287944, NOP14, RPS28, FBXO33, ISG15, NOSIP, DUS2, RASEF, DYSF, ZNG1C, SGK1, LYRM1, USP27X, RAB35, GNPAT, SNX29, VTRNA1-1, CHDH, NDUFAF8, USP12, PSG4,
ACADL, AK9, GOLGA5, TUFM, USF3, YRDC, PPP2R3B, UBE3B, DGKE, NDUFB11, CEP43, SLFN12L, NKAIN2, EPHX2, NTNG2, PSMA5, ANKS6, ZNF391, TALDO1, ZNF703, ME2, LOC339874, CHRAC1, LOC100294362, MYO5A,
ILDR1, SNTA1, GTF2A2, CPED1, GPC4, HSPA13, DIRAS2, SEL1L3, MED28, TMTC4, SUZ12P1, CDC37, PRPF3, TMEM203, PCDH18, COMMD4, PGAM5, COA6, SOX9, H6PD, TDP2, ZBTB39, UFL1, FGD3, TMEM39B,
POLR3G, CBY1, DIP2C, CBFA2T2, HSP90AA1, HMGN4, ZMYM4, LPIN3, RPS25, NEK11, IRF2, CDH18, UNC50, KAT2A, SNRNP40, ZNF462, EPHB2, SLIRP-OT1, BCL2, PAICS, YPEL2, NIPBL, SPIDR, HSD17B11, PPP5C,
H2BC9, PCLO, PLLP, TNFSF12, ATG2A, NPLOC4, CPLANE2, TFAP2E, SPAG8, ZNF548, DGKG, LARP7, DUSP3, DOLK, SPOUT1, PEX12, TCTN2, CDHR1, ANKRD17, ARID5A, CDH2, PCCB, SDR42E1, ITSN1, TMEM234,
TYW5, RABGGTA, FAM167A, DPP4, MRPL30, CHIC1, TROAP, AMN1, ZBTB47, ACSL6, DYNLL1, KIRREL3, TMEM147, HNRNPA1L2, RIOK1, FKBP10, ARHGEF5, CFAP53, TIMM22, ZSWIM4, RB1CC1, KLHL4, EPHA3, TCF7, ZNF287,
CDC14A, GATM, GATAD2A, ACTR6, RNPS1, COA4, PPP2R5E, MRPL46, LCA5, ZBTB20, GSTZ1, PRKAG1, PALB2, RWDD3, ULK3, TSNAX-DISC1, FAM32A, SRXN1, ZBTB2, SLC43A2, TTLL1, PMS1, SPDYA, DZANK1, RMI2,
ERCC8, PAAF1, PLEKHH1, PHOSPHO2-KLHL23, ZNF174, ZFP2, ZBTB45, DTX2, FOXA1, BSN-DT, PRKAA1, MCRIP1, SLC19A2, ADK, SON, ARFGEF2, WIPF1, INIP, TDP1, TP53BP1, URGCP, BEX4, KBTBD4, CHST12, FBXO4,
SEC22A, AMOT, MPP3, SHQ1, SLC9D1, SEMA4F, SLC25A6, GPR158, CRTC1, OSMR, ANKDD1A, ANKZF1, FAM86FP, MEX3A, CBLL1, PLCB4, PIGV, ASAH2B, VPS37C, PRELID3A, KRAS, CEP126, SLTM, RBM34, R3HCC1,
ZFYVE21, CAMK4, PORCN, TIPIN, GPRC5B, SEMA3E, TNFRSF1B, XKR9, PLCL2, TMEM250, CPSF7, NPRL2, TFIP11, FOXRED2, KIF9, SEC22C, ANKRD6, SEC23A, H3C2, NVL, BRD3, ANAPC4, ACTR3C, EMX1, UTP20,
GEN1, ZNF43, CNDP2, PREPL, SNORD75, ELOB, GLIPR2, KBTBD2, DOCK7, CEACAM1, CFAP68, CRIP3, CYFIP1, PSD2, WNT10B, ECE2, LOC100129518, STYXL1, ZNF524, ZDHHC7, SCARB2, TSC22D3, ATP12A, TMEM117, COPB2,
ACADSB, IRF7, RNH1, SASS6, KATNAL2, KLHL18, FZD4, MRPS27, FLCN, PRPF6, TMEM267, MACF1, DDX24, WBP11, POGK, IRAK2, ASB3, RPP38-DT, MRM2, CCDC57, ACER3, BCAS2, MVB12A, FBXO3, ETAA1,
MACO1, LTO1, ADCY1, AURKAIP1, ISOC2, ZBTB35, ZNF816, ZNF250, CYP2J2, POLDIP2, CHD6, DDO, HIVEP2, TNFSF12-TNFSF13, RBFOX2, SLC27A4, RNPC3, KLC3, THAP2, CCDC61, N4BP2L2, ASTE1, SENP7, SMPD1, JAG2,
LINC00467, RFC2, AKAP7, PHKA1, IFI6, ZNF436-AS1, CSTF1, TBC1D9, MIMS1, RHBDL2, MOCOS, LNX2, TRMT61A, ESPL1, TMEM9B, NAXE, CWC22, ZNF75A, CNOT8, DCAF15, CCDC137, BAG1, NTMT1, SEMA5B, BLOC1S5-TXNDC5,
NIPSNAP3B, BEAN1, MIR4683, PDCD10, GJB6, EIF3G, FDXR, SIRAL1, BSDC1, PGLS, NUDT6, GAREM1, RPA1, GPR160, ADRB1, SCAP, B9D1, LZTR1, BMP6, ZEB1-AS1, SMIM43, PRELID2, EIF4E2, ARL1, CCT6A,
RAP2A, UTS2B, WNT4, AKT2, TPGS1, ATP5PD, RAET1L, MIB1, RAB27A, ATOSA, SIDT2, ERCC2, MGMT, SNRPE, AFG3L1P, FECH, C9orf40, ITGB3BP, RAB24, ZNF700, MRE11, SAXO6, MAP3K4, POLQ, LENG9,
VSIG10, ZNF132, MBD5, PLEKHM3, NABP2, PSMC4, ENPP1, ANKRD18B, BCAS3, BMP2K, PLA2G12A, MIR4738, DDX60, PFKFB2, NUP133, ZNF428, TAB2, COX7A2, CAMTA1, SNF8, MCFD2, MAGI3, MIR4500HG, CA11, RASSF5,
ORC5, CHKB-CPT1B, SMIM10L2A, TMEM214, ZNF252P, CTDP1, NAA15, WDR75, KIN, TUBGCP4, GOLGA7B, GALNT6, ITGB3, COCH, EIF5B, NETO1, AGPAT4, CD2AP, MACROD1, NME9, PTMS, RNF216, PASK, CFAP144, MTERF4,
LINC00115, ILF2, ZNF630, CNTLN, GTF2H2C, RMND1, SKIC8, GDAP2, VRK3, RELCH, ITGAV, AGFG2, SGO1, CEP68, SEPTIN8, SNCAIP, BATF3, TM6SF1, ZDHHC8BP, CADM2, SLC33A2, SAP30, ZNF333, RALGAPB, DDX11L2,
LOC100131347, DDX12P, LOC100131655, GSDMD, TMEM201, ATP6V1A, FAAH2, PHOSPHO2, MAP1LC3B2, PNPT1, FAM229B, MAFB, FAM161B, ICOSLG, PLPBP, EPSTI1, CDK2, GPR63, DHRS4, EXOC3-AS1, GFI1, ZNF181, TBC1D8B, ZNF836, CRELD2,
UFD1, MPP1, CIAO1, PRCC, RSF1, L3MBTL1, SH3BGR, KCTD21, ZNF596, KIFC3, GFOD3P, MFSD12, FKRP, USP37, RBP1, TSEN2, RAMAC, APTX, LIMCH1, POLA1, TMSB15B, ZNF180, GLI4, CWF19L2, MIR152,
DNAJC24, PLEKHM1P1, ZNF510, SRP54, EXO5, COQ4, PRKN, EML1, ZDHHC3, TCF3, TTLL7, LOC728323, HACD4, VPS35L, PLBD1, LOC643923, SETD6, IFT22, TMEM25, NUBP1, EMC2, MIR4645, WDR93, ORMDL2, MAST2,
GTF2B, ING5, ULBP1, CCT7, PRKAR2B, IKZF5, DELE1, PPCS, EXOC1, ZCRB1, MAD2L1BP, CNOT9, HNRNPUL2, THUMPD3, LOC440600, KIAA0586, NUDT12, DNAJC14, ERGIC2, ST7-OT4, PLAGL1, ZNF782, COMMD3, MED11, EMC7,
CTDSPL, DECR2, LTBP1, CFAP298, NDUFAF1, NKAP, TIGD3, ZNF626, SUMF1, SAMD12, COPS4, VASH2, BTN2A3P, UTP18, ASB8, WDR83, ANTKMT, SLC7A6OS, SMCR8, OXR1, SAFB2, MAP4K2, SLC9A6, H2BC18, GPR37,
NAA25, RTL5, EVI2A, EIF2B4, NR3C2, LYAR, PCDHAC1, ZNF783, BRD8, INTS6, KPNA4, MAPK3, ARFIP2, ZNF248, TULP3, ZNF425, MFSD11, AIG1, PHB2, BCCIP, TAF9, RABGAP1L, OIP5, PAPSS2, MTUS1,
GTF3C2, MERTK, KNDC1, TMEM44, LPAR1, URM1, NAA80, BEND6, LRRC1, RNF141, KHDRBS3, TRABD2A, STAT6, TAX1BP3, PRIM1, C1orf74, MESP1, TM9SF3, USE1, LCE1E, TRIM14, CFAP69, TOMM22, SNED1, PAQR9,
AURKA, MRPL49, COX10, LOC100130992, ACSS1, BABAM2, TNRC6B, PAN2, LOC100505715, PUS7L, GID4, GPN1, TSPAN31, UBAP2L, VSTM2L, TMEM67, GTPBP2, NAV1, LMAN2L, ZNF706, KGD4, ZNHIT3, SEPTIN10, ANKRD36, RNF214,
SCUBE3, PHETA1, RPL7L1, EGR1, LRRC32, ZSCAN21, FZD9, SNORD60, NCBP2, INPP4B, MTRFR, LARP1B, SP4, PLGRKT, PDSS2, SOD1, CREB3L1, EMG1, CARMIL3, LINC00612, AMACR, CNNM2, EML5, GLDC, MIR3960,
CELF6, APBB3, DOLPP1, MRRF, SNORD101, SUV39H2, FAM110B, HEXA, CERT1, GTF2H1, UBE2D4, PET117, SDHB, HFM1, SRRM1, CEP55, PTPRD, EFCAB13, NDUFS5, BTD, MAN2B2, TMX4, WDR35, CAMKMT, OMA1,
ZNF571, CASP8AP2, PRKAR1B, H3C11, THRB, PAQR8, DHX40, HOXA13, CCDC74B, AIMP2, ATP6V1C1, TBC1D7, ANKRD31, RNASEL, SLC16A13, KBTBD7, ASPSCR1, RNF31, FMNL1, CCDC124, NCOA7, CISH, BSN, TSPAN19, PHF24,
TNK1, ZNF781, TRMT13, STEAP3, STARD10, RNF139, SF3B2, DDIAS, DHRS13, ZNF778, GALNT10, AHCTF1, CLSTN2, AGA, NOP2, GPALPP1, MED7, UXS1, PLA2G6, SUPT4H1, QTRT2, RHOBTB1, ZDBF2, TRMT10B, IFT88,
RTL6, PDE1C, PIP5KL1, WDR77, GNPDA1, CENPQ, P4HA3, TUBE1, MRPL12, UST, AREG, CPQ, MRPL41, LOC645166, DPYSL4, PURG, HGS, SPATA7, FBLN5, TRAPPC5, GMNC, FAM66C, LOC284648, AK5, DMC1,
ZNF788P, ZNF45, LOC100134868, ODAD2, PARP14, CYB561D2, FHOD3, RBM10, AK8, NDUFV1, GSTCD, S1PR1, TCP11L2, MRPL23, PCGF6, PDCD2L, ABTB1, SLC12A8, LINC00652, BZW2, GAS1, MIR4707, AHI1-DT, SLC30A5, TBCC,
MAN2C1, ACO2, IL10RA, PIAS3, BRPF1, RMND5B, LRWD1, CPEB4, NTAN1, CPPED1, IMPA1, FAM117A, SUV39H1, SYNPO2, LOC645513, SNX32, SCYL2, CMTR1, KCTD8, ENPP5, ZNF496, FITM2, POLR1H, ZNF470, CDT1,
SPRY3, TPD52, ACTR5, IRAK1BP1, INTS15, CELSR2, SHOX2, MRPL55, LYPD6, ARSD, ANKRD28, EFCAB7, NRIP1, SPATA18, MED18, ZNF397, DNAJB5, HELQ, RBSN, SLC26A6, CANX, MIR4519, DLX6, RNF167, ZFP69,
TRAK2, OAS2, MTCH1, HYDIN, SLC19A1, REXO4, PSMD13, TSNAX, C1QTNF2, ARB2A, TPCN1, SPAG5-AS1, LOC283856, LRRC41, LGALSL, SPEF2, ZNF251, MINDY1, MAP4K3, UBLCP1, TMPPE, RPL36AL, S100A13, PIK3AP1, ABRAXAS1,
RPF2, CDNF, UBFD1, NLRP3, AHSA1, LIMA1, OCRL, ZNF473CR, ZNF568, LRRN1, PCDHGA6
